# ASCL2 (achaete-scute family bHLH transcription factor 2)

Organism: Homo sapiens
Source: ChEA3 tissue library, all tissues
Content: genes co-expressed with the factor in samples of this tissue

Co-expressed genes (300):
AC011513.3, CLDN3, STARD10, CLDN4, ELF4, CDX2, ST14, GNB2, OGFR, MYH14, RNF43, BCL3, PILRA, KCNQ1, SQOR, CORO1B, SECTM1, APOBR, NPEPL1, RXRA, CHMP4B, EFHD2, OSCAR, LGALS9, VASP,
SPI1, ATP2A3, TYMP, FCGRT, HCK, CYBA, LILRB2, LFNG, GRN, UNC93B1, MAN2B1, PRR15, AOAH, HNRNPA3P9, PREX1, ELMO3, SBNO2, GRINA, CCR5, TNFRSF1B, ANO9, SLC15A3, PRKCD, SLC43A2, HELZ2,
NINJ1, TRADD, TRAJ40, RP11-235D19.4, ZBTB42, SLC12A9, CTDSP1, ARHGAP27, SMARCD2, LILRB3, NOD2, AP5B1, PIK3R5, AP5Z1, PPDPF, ARRB2, TRIM21, ARRDC1, TRPM5, TRAV8-2, CEACAM5, PRSS8, MAPK13, CHMP1A, SH3BP1,
MGAT1, STXBP2, HLA-A, RPS6KA4, RNF19B, PWWP2B, APH1A, ARAP1, AKT1, CCDC88B, TNFRSF14, RARA, MAP3K11, TCIRG1, NHERF1, PRR15L, METRNL, CEBPB, LILRA6, TMEM127, TNIP1, GMIP, ESRRA, TRAV14DV4, LITAF,
MISP, RPS6KA1, ENGASE, PKP3, BCORP1, CTSZ, USF2, SIPA1, TYROBP, WAS, LRP10, RAB5C, ARHGAP4, PLEKHO2, ABCD1, SIGLEC1, TGFB1, TRBV20OR9-2, NBEAL2, B3GNT3, USH1C, NCF2, SIGLEC9, NFAM1, ITGAX,
HLA-B, TATDN2, GRK2, CDX1, RHOG, EMILIN2, CSK, PARP10, GPSM3, MAEA, TJP3, LILRA3, TAP1, VPS37C, CD14, IFI30, DNM2, STK40, MVP, LRRC25, LILRB4, NOP53, GAK, MSX2P1, RP1-152L7.9,
IL10RA, ELL, TRPM2, CCR1, CASP4, ENTPD2, SLC12A7, CENPB, NCF1C, TRAPPC14, THEMIS2, CD68, ADAM8, TNFAIP2, SHKBP1, CTSD, GAA, LAPTM5, FGR, TNFSF12-TNFSF13, PIM3, SSH3, NCF1, ZNF710, HNRNPA3P10,
SRC, LSP1, LLGL2, CASP5, EIF4A1P1, EHD1, DHX58, FBRS, CYTH4, NCF1B, GPR108, NADK, TLR2, DRD5P2, C5AR1, ITPK1, LIN37, BAK1, IL10RB, MYO1F, EHBP1L1, TFF1, RBBP8NL, HK3, GATA3,
HNF4A, PPM1M, RELB, ZNRF2, TLR8, SACK1H, GZMM, GRK6, CANT1, CPT1A, ADA2, AC018755.18, DPEP2, EIF4A1P7, ABHD17A, IFNGR2, IRF1, BCAS3, CD4, ZNF316, RP1-47A17.1, ZNF865, GNAI2, VSIR, TMEM54,
FMNL1, MARK2, TNRC18, CD8A, HLA-C, CRYGFP, DPP7, TRIM25, CFP, RAB20, ICAM3, SLAMF7, PAXX, CDC42BPG, NPL, MAPKAPK2, IFI35, CSF2RB, TFEC, PLCB2, ALOX5, TNFSF13, ARSA, TPRN, PFKL,
GPR84, PTAFR, GBP2, RAB1B, SPINT1, TRBJ2-2, C1QC, GUK1, CXCL16, KRT8, PGAP6, RP11-259G18.1, THEM6, MYD88, STAT6, RPS26P34, CDC42SE1, SYK, JUP, AC079776.4, TOM1, IMPDH1, SOCS1, ANXA11, LILRB1,
C1QA, CREG1, TMEM63A, CAPN15, IL17RA, LRCH4, FCGR3A, TICAM1, CTSS, ANAPC2, MED25, DTX2, CASP1, TWF2, AGPAT2, PLEKHO1, ENTPD8, ZNF467, IRF5, NCF4, SIGLEC14, STX11, LIMK2, DGKQ, ACP2
